OMIM Gene-Disease Associations
Organism: Homo sapiens
Source: Harmonizome
Disease- or phenotype-causing gene mutations for heritable human diseases or phenotypes curated from biomedical publications

renal tubular acidosis, distal, autosomal recessive: ATP6V0A4
?combined oxidative phosphorylation deficiency 19: LYRM4
parietal foramina 1: MSX2
{macular degeneration, age-related, 10}: TLR4
myasthenia, limb-girdle, familial: DOK7
renal cell carcinoma, clear cell, somatic: OGG1
thyroid hormone resistance, selective pituitary: THRB
{myocardial infarcation, susceptibility to}: PSMA6
spinocerebellar ataxia 15: ITPR1
odontoonychodermal dysplasia: WNT10A
white sponge nevus 2: KRT13
ciliary dyskinesia, primary, 24: RSPH1
short-rib thoracic dysplasia 11 with or without polydactyly: DYNC2I2
?multiple mitochondrial dysfunctions syndrome 3: IBA57
cognitive impairment with or without cerebellar ataxia: SCN8A
premature ovarian failure 3: FOXL2
{spondyloarthropathy, susceptibility to, 3}: SPDA3
hyperinsulinemic hypoglycemia, familial, 7: SLC16A1
deafness, cataract, retinitis pigmentosa, and sperm abnormalities: DFCTRPS
hypertelorism, preauricular sinus, punctal pits, and deafness: HPPD
nystagmus 6, congenital, x-linked: GPR143
ichthyosis, congenital, autosomal recessive 11: ST14
[superoxide dismutase, elevated extracellular]: SOD3
dyskeratosis congenita, autosomal recessive 1: NOP10
dna ligase i deficiency: LIG1
{bone size qtl}: BSZQTL, BSZQTL2
{migraine with or without aura, susceptibility to, 1}: MGR1
anemia, hypochromic microcytic: SLC11A2
charcot-marie-tooth disease, axonal, type 2l: HSPB8
{psoriasis susceptibility 6}: PSORS6
